Organism: Xenopus laevis
Source: Xenbase phenotype annotations

Genes whose perturbation gives this phenotype (2):
- rbm38.L (RNA binding motif protein 38 L homeolog): mRNA injection PMID:22261149
- rbm38.S (RNA binding motif protein 38 S homeolog): mRNA injection PMID:22261149

Phenotype: increased pigmentation in the trunk
Increased or increasing of pigmentation of trunk.
Identifier: XPO:0103709
Synonyms: increasing of pigment in the trunk; trunk hyperpigmentation
